# stage, gastric cancer

Organism: Homo sapiens
Source: Enrichr library DisGeNET
Set type: genes associated with a disease
Resource: https://www.disgenet.org

Genes (19):
CDH17 ERBB2 GDNF IL1A IL1B IL1RN KAT2A KAT2B KRT19 MGAT5 MIR21 MMP7 PLCD1 PLCE1 PRKAA1 PRKAA2 PRKAB1 PTEN TNF
